Gene set: PMC9538974-JCB 202111137 TableS3.xlsx-AD16 EX527 Down Genes GO BP-Unnamed 87
Species: Homo sapiens
Database: Enrichr library Rummagene signatures
Study: PMC9538974
Set type: gene sets mined from supplementary tables of open-access papers
Resource: https://rummagene.com/

Labelled down (18):
- AGPAT5 (1-acylglycerol-3-phosphate O-acyltransferase 5)
- BTG1 (BTG anti-proliferation factor 1)
- CCND3 (cyclin D3)
- CDKN2A (cyclin dependent kinase inhibitor 2A)
- COPS8 (COP9 signalosome subunit 8)
- CYP4B1 (cytochrome P450 family 4 subfamily B member 1)
- DIO3 (iodothyronine deiodinase 3)
- ECHS1 (enoyl-CoA hydratase, short chain 1)
- EFNA1 (ephrin A1)
- ENPEP (glutamyl aminopeptidase)
- FKBP1A (FKBP prolyl isomerase 1A)
- FKBP1C (FKBP prolyl isomerase family member 1C)
- GPD1L (glycerol-3-phosphate dehydrogenase 1 like)
- OGN (osteoglycin)
- PCSK5 (proprotein convertase subtilisin/kexin type 5)
- SAT1 (spermidine/spermine N1-acetyltransferase 1)
- STMN2 (stathmin 2)
- VEPH1 (ventricular zone expressed PH domain containing 1)
